Organism: Sus scrofa
Source: Gene Ontology annotations
Aspect: biological process
Evidence codes: IBA biological aspect of ancestor; IEA electronic annotation

Genes annotated directly (2):
- TFR2 (transferrin receptor 2): involved in, IBA; IEA
- TFRC (transferrin receptor): involved in, IBA

GO term: endocytic iron import into cell
Uptake of iron into a cell via binding to an extracellular receptor, which is internalized by endocytosis.
Identifier: GO:0140298
Synonyms: iron import into cell by endocytosis
Parent terms: is a receptor-mediated endocytosis; is a iron import into cell
